Gene list: TG(20:2n6/18:0/20:2n6)
Species: Homo sapiens
Database: Harmonizome dataset HMDB Metabolites of Enzymes
Link: http://www.hmdb.ca/metabolites/HMDB53303
Set type: metabolite
Association: protein-metabolite associations by manual literature curation
Measurement: association by literature curation

Genes (34):
- PNLIPRP1 (pancreatic lipase related protein 1)
- P4HB (prolyl 4-hydroxylase subunit beta)
- DGAT1 (diacylglycerol O-acyltransferase 1)
- CEL (carboxyl ester lipase)
- CPT1B (carnitine palmitoyltransferase 1B)
- MGLL (monoglyceride lipase)
- LPL (lipoprotein lipase)
- PNPLA3 (patatin like domain 3, 1-acylglycerol-3-phosphate O-acyltransferase)
- APOA4 (apolipoprotein A4)
- PNLIP (pancreatic lipase)
- CPT2 (carnitine palmitoyltransferase 2)
- APOA1 (apolipoprotein A1)
- APOC3 (apolipoprotein C3)
- MOGAT1 (monoacylglycerol O-acyltransferase 1)
- PNPLA4 (patatin like domain 4, phospholipase and triacylglycerol lipase)
- LIPF (lipase F, gastric type)
- APOA5 (apolipoprotein A5)
- APOE (apolipoprotein E)
- MTTP (microsomal triglyceride transfer protein)
- CES1 (carboxylesterase 1)
- PNLIPRP2 (pancreatic lipase related protein 2 (gene/pseudogene))
- CD36 (CD36 molecule (CD36 blood group))
- LIPG (lipase G, endothelial type)
- MOGAT2 (monoacylglycerol O-acyltransferase 2)
- CPT1A (carnitine palmitoyltransferase 1A)
- PLB1 (phospholipase B1)
- MOGAT3 (monoacylglycerol O-acyltransferase 3)
- DGAT2 (diacylglycerol O-acyltransferase 2)
- SLC27A1 (solute carrier family 27 member 1)
- CETP (cholesteryl ester transfer protein)
- LIPC (lipase C, hepatic type)
- APOB (apolipoprotein B)
- LIPE (lipase E, hormone sensitive type)
- LIPA (lipase A, lysosomal acid type)
